# hypertrophic cardiomyopathy 18

Organism: Xenopus laevis
Source: Alliance of Genome Resources disease annotations
Evidence codes: IEA electronic annotation

A familial hypertrophic cardiomyopathy that has material basis in heterozygous mutation in the gene encoding phospholamban (PLN) on chromosome 6q22.1.

Associated genes (2):
- pln.L (phospholamban L homeolog): implicated via orthology, IEA based on PLN (Hsa)
- pln.S (phospholamban S homeolog): implicated via orthology, IEA based on PLN (Hsa)

Identifier: DOID:0110324
Synonyms: cardiomyopathy familial hypertrophic 18; CMH18
Parent terms: is a familial hypertrophic cardiomyopathy
